Organism: Homo sapiens
Source: Enrichr library Transcription Factor PPIs
Set type: proteins that physically interact with the named protein or belong to its complex

Genes (12):
- DDIT3 (DNA damage inducible transcript 3)
- IRF4 (interferon regulatory factor 4)
- NFIL3 (nuclear factor, interleukin 3 regulated)
- HLF (HLF transcription factor, PAR bZIP family member)
- FOS (Fos proto-oncogene, AP-1 transcription factor subunit)
- SNAPC5 (small nuclear RNA activating complex polypeptide 5)
- JUNB (JunB proto-oncogene, AP-1 transcription factor subunit)
- JUND (JunD proto-oncogene, AP-1 transcription factor subunit)
- ATF4 (activating transcription factor 4)
- JUN (Jun proto-oncogene, AP-1 transcription factor subunit)
- IFI35 (interferon induced protein 35)
- TEF (TEF transcription factor, PAR bZIP family member)

Set: BATF
